Gene set: Dystonia 16 ORPHA:210571
Species: Homo sapiens
Database: Enrichr library Orphanet Augmented 2021
Set type: genes associated with a disease
Resource: http://www.orphadata.org/

Genes (101):
AASDHPPT, ACP1, AIMP1, AK6, ASNSD1, ATP5F1C, ATP5PO, BCAS2, C11orf58, CCT8, CFAP20, CNIH1, COPS3, COPS4, COPS8, CWC15, DARS1, DDX1, DDX50, DNAJC19, DPM1, DRG1, EIF3M, ESD, FARSB,
FKBP3, GLO1, GNPAT, GPN1, HDDC2, HIKESHI, HINT1, HPF1, HSF2, IER3IP1, ILF2, MDH1, METTL5, MFF, MMADHC, MRPL1, MRPL32, MRPL39, MRPL47, MRPL50, MRPS35, MRPS9, MTERF3, MTX2, NAE1,
NDUFA12, NDUFAB1, NDUFAF4, NDUFV2, NFU1, NTAQ1, NUP54, OLA1, ORC3, PAIP1, PCNP, PDCD5, PEX3, PFDN4, POLR2K, PRKRA, PSMA1, PSMB1, PSMC2, PSMD14, PTS, PWP1, RAN, RBIS, RSL24D1,
RTRAF, RWDD4, SF3B6, SNRNP27, SNRPB2, SRP9, STRAP, SUCLA2, SUMO2, TAF9, TIMM23, TIMM9, TIPRL, TMEM126A, TOMM5, TRMT10C, TSN, UBE2N, UFSP2, VBP1, VDAC2, VTA1, YEATS4, YWHAQ, ZC3H15,
ZCRB1
